# lamin filament

Organism: Homo sapiens
Source: Harmonizome dataset COMPARTMENTS Text-mining Protein Localization Evidence Scores
Set type: cellular component
Association: protein-cellular component associations from automated text-mining of biomedical literature
Measurement: association by text-mining

Any of a group of intermediate-filament proteins that form the fibrous matrix on the inner surface of the nuclear envelope. They are classified as lamins A, B and C. (Gene Ontology, GO_0005638)

Genes (25):
LMNA, ANKLE1, EMD, DPF2, BANF1, PLS3, PAK2, LMNB1, LBR, DDB2, CUL4A, RBBP4, LEMD3, NONO, LMNB2, ZMPSTE24, TPR, PSIP1, DDB1, NUP153, NUMA1, RNASE1, FSCN1, SREBF1, HTT
